Phenotype: posterior lateral line neuromast hair cell morphogenesis
Species: Danio rerio
Database: ZFIN single-gene phenotypes, by affected structure or process
Description: The change in form (cell shape and size) that occurs when a posterior lateral line neuromast hair cell progresses from its initial formation to its mature state. A neuromast hair cell is a hair cell that acts as a sensory receptor of the neuromast; it is morphologically polarized as a result of the relative position of the single kinocilium and the clusters of stereocilia on its apical surface.
Identifier: GO:0035680
Parent terms: is a neuromast hair cell morphogenesis; part of posterior lateral line neuromast hair cell development
Aspect: biological process

Genes whose perturbation gives this phenotype (1):
- insm1a (INSM transcriptional repressor 1a): (disrupted) zf106Tg + MO4-tp53 + MO5-insm1a ZDB-PUB-170822-6
